postsynaptic modulation of chemical synaptic transmission
Homo sapiens, SynGO

GO term: GO:0099170

Annotated genes (28):
- CAMK4 (calcium/calmodulin dependent protein kinase IV): PMID 10964952 (intacttissue, field, wb, knockout)
- CHRM1 (cholinergic receptor muscarinic 1): PMID 26472558 (intacttissue, patchclamp, knockout, antagonist)
- DCC (DCC netrin 1 receptor): PMID 23291093 (intacttissue, field, knockout)
- DRD1 (dopamine receptor D1): PMID 15175382 (intacttissue, patchclamp, antagonist)
- DRD2 (dopamine receptor D2): PMID 15175382 (intacttissue, patchclamp, antagonist)
- GHRL (ghrelin and obestatin prepropeptide): PMID 26153524 (intacttissue, cultneuron, field, optical, overexpression)
- GHSR (growth hormone secretagogue receptor): PMID 26153524 (intacttissue, cultneuron, field, optical, antagonist)
- GRM3 (glutamate metabotropic receptor 3): PMID 31735403 (intacttissue, confocal, patchclamp, optical, antagonist)
- IGF1 (insulin like growth factor 1): PMID 28683263 (intacttissue, patchclamp, knockout)
- IGF1R (insulin like growth factor 1 receptor): PMID 28683263 (intacttissue, patchclamp, antagonist)
- INA (internexin neuronal intermediate filament protein alpha): PMID 25869803 (intacttissue, field, knockout)
- IQSEC1 (IQ motif and Sec7 domain ArfGEF 1): PMID 20547133 (intacttissue, patchclamp, wb, generic, ip, y2h, knockout, rnai)
- NEFH (neurofilament heavy chain): PMID 25869803 (intacttissue, field, knockout)
- NEFL (neurofilament light chain): PMID 25869803 (intacttissue, field, knockout)
- NGDN (neuroguidin): PMID 22727665 (intacttissue, field, rnai)
- NRGN (neurogranin): PMID 19713936 (intacttissue, cultneuron, patchclamp, field, overexpression)
- PLCB1 (phospholipase C beta 1): PMID 16339037 (intacttissue, patchclamp, knockout, antagonist)
- PPP3CA (protein phosphatase 3 catalytic subunit alpha): PMID 11257222 (intacttissue, field, knockout)
- PPP3R1 (protein phosphatase 3 regulatory subunit B, alpha): PMID 20797538 (intacttissue, patchclamp, knockout); PMID 11733061 (intacttissue, field, knockout)
- PRKACA (protein kinase cAMP-activated catalytic subunit alpha): PMID 15590926 (intacttissue, patchclamp, antagonist)
- PTK2B (protein tyrosine kinase 2 beta): PMID 20071509 (cultneuron, nonneuron, confocal, ip, overexpression, antibody)
- SLC1A1 (solute carrier family 1 member 1): PMID 19923291 (intacttissue, field, knockout)
- SNX14 (sorting nexin 14): PMID 24859318 (cultneuron, patchclamp, rnai)
- SORCS3 (sortilin related VPS10 domain containing receptor 3): PMID 24069373 (intacttissue, field, wb, generic, knockout, antibody)
- SYNPO (synaptopodin): PMID 12928494 (intacttissue, field, generic, knockout); PMID 25164660 (cultneuron, em, confocal, generic, optical, knockout, antibody)
- TENT2 (terminal nucleotidyltransferase 2): PMID 22727665 (intacttissue, field, rnai)
- TRIO (trio Rho guanine nucleotide exchange factor): PMID 26858404 (intacttissue, patchclamp, generic, knockout, overexpression)
- WNT5A (Wnt family member 5A): PMID 28069946 (intacttissue, cultneuron, confocal, field, knockout, antibody)
